microRNA: hsa-miR-20b
Species: Homo sapiens
Database: miRecords validated targets

Validated targets (1):
- ESR1 (estrogen receptor 1): PMID 19706389
